# Constipation

Organism: Homo sapiens
Source: Rat Genome Database disease ontology annotations
Evidence codes: EXP inferred from experiment; IAGP association of genotype and phenotype; ISO sequence orthology

A bowel dysfunction that is characterized by infrequent or difficult evacuation of feces.

Genes annotated directly (139):
- SPOP (speckle type BTB/POZ protein): IAGP from ClinVar PMID:25741868
- POGZ (pogo transposable element derived with ZNF domain): IAGP from ClinVar PMID:25533962
- C12orf57 (chromosome 12 open reading frame 57): IAGP from ClinVar PMID:25741868
- DHTKD1 (dehydrogenase E1 and transketolase domain containing 1): IAGP from ClinVar PMID:25741868
- NDST1 (N-deacetylase and N-sulfotransferase 1): IAGP from ClinVar PMID:25741868
- SCN5A (sodium voltage-gated channel alpha subunit 5): IAGP from ClinVar PMID:19694019
- DDX3X (DEAD-box helicase 3 X-linked): IAGP from ClinVar; IAGP from ClinVar PMID:25741868
- PPOX (protoporphyrinogen oxidase): IAGP from ClinVar PMID:25741868
- VWF (von Willebrand factor): IAGP from ClinVar PMID:16985174
- PCGF2 (polycomb group ring finger 2): IAGP from ClinVar PMID:25533962
- OPRM1 (opioid receptor mu 1): EXP from CTD PMID:27192616
- GABRA3 (gamma-aminobutyric acid type A receptor subunit alpha3): IAGP from ClinVar PMID:27572814
- MIR222 (microRNA 222): ISO PMID:33792838
- AFF4 (ALF transcription elongation factor 4): IAGP from ClinVar PMID:25730767
- ST3GAL5 (ST3 beta-galactoside alpha-2,3-sialyltransferase 5): IAGP from ClinVar PMID:25741868
- KMT2E (lysine methyltransferase 2E (inactive)): IAGP from ClinVar PMID:25741868
- SPTBN1 (spectrin beta, non-erythrocytic 1): IAGP from ClinVar PMID:25741868
- KRAS (KRas proto-oncogene, GTPase): IAGP from ClinVar PMID:25741868
- HIVEP2 (HIVEP zinc finger 2): IAGP from ClinVar PMID:28492532
- ARID1A (AT-rich interaction domain 1A): IAGP from ClinVar; IAGP from ClinVar PMID:25741868
- CREBBP (CREB binding lysine acetyltransferase): IAGP from ClinVar; IAGP from ClinVar PMID:25741868
- ARID1B (AT-rich interaction domain 1B): IAGP from ClinVar; IAGP from ClinVar PMID:17576681; IAGP from ClinVar PMID:23929686; 1 more
- CACNA1A (calcium voltage-gated channel subunit alpha1 A): IAGP from ClinVar; IAGP from ClinVar PMID:25741868
- HNRNPK (heterogeneous nuclear ribonucleoprotein K): IAGP from ClinVar PMID:25741868
- UGP2 (UDP-glucose pyrophosphorylase 2): IAGP from ClinVar PMID:25741868
- TPM2 (tropomyosin 2): IAGP from ClinVar PMID:22832343
- KCNQ2 (potassium voltage-gated channel subfamily Q member 2): IAGP from ClinVar PMID:12742592; IAGP from ClinVar PMID:23934111
- GRIN2B (glutamate ionotropic receptor NMDA type subunit 2B): IAGP from ClinVar; IAGP from ClinVar PMID:25741868; IAGP from ClinVar PMID:28492532
- CYFIP2 (cytoplasmic FMR1 interacting protein 2): IAGP from ClinVar PMID:28492532
- OGT (O-linked N-acetylglucosamine (GlcNAc) transferase): IAGP from ClinVar PMID:12724313
- CASR (calcium sensing receptor): IAGP from ClinVar PMID:19915295
- SYNGAP1 (synaptic Ras GTPase activating protein 1): IAGP from ClinVar; IAGP from ClinVar PMID:25741868
- CHD4 (chromodomain helicase DNA binding protein 4): IAGP from ClinVar PMID:25741868
- ACTB (actin beta): IAGP from ClinVar PMID:12325076
- GNAS (GNAS complex locus): IAGP from ClinVar PMID:11784876
- MED13L (mediator complex subunit 13L): IAGP from ClinVar; IAGP from ClinVar PMID:25741868
- MECP2 (methyl-CpG binding protein 2): IAGP from ClinVar PMID:28186668
- CSNK2A1 (casein kinase 2 alpha 1): IAGP from ClinVar; IAGP from ClinVar PMID:11574463; IAGP from ClinVar PMID:27048600
- ACTG2 (actin gamma 2, smooth muscle): IAGP from ClinVar PMID:24676022
- STXBP1 (syntaxin binding protein 1): IAGP from ClinVar; IAGP from ClinVar PMID:20887364; IAGP from ClinVar PMID:23708187; 2 more
- BRAF (B-Raf proto-oncogene, serine/threonine kinase): IAGP from ClinVar PMID:25741868
- IGF1R (insulin like growth factor 1 receptor): IAGP from ClinVar; IAGP from ClinVar PMID:25741868
- POLG (DNA polymerase gamma, catalytic subunit): IAGP from ClinVar PMID:26467025
- KDM6A (lysine demethylase 6A): IAGP from ClinVar PMID:23076834
- SCN2A (sodium voltage-gated channel alpha subunit 2): IAGP from ClinVar; IAGP from ClinVar PMID:23662938; IAGP from ClinVar PMID:23935176; 3 more
- RBBP5 (RB binding protein 5, histone lysine methyltransferase complex subunit): IAGP from ClinVar PMID:25741868
- NEXMIF (neurite extension and migration factor): IAGP from ClinVar PMID:25741868
- CIT (citron rho-interacting serine/threonine kinase): IAGP from ClinVar PMID:25741868
- OPLAH (5-oxoprolinase, ATP-hydrolysing): IAGP from ClinVar PMID:25741868
- STX1B (syntaxin 1B): IAGP from ClinVar PMID:25741868
- SBDS (SBDS ribosome maturation factor): IAGP from ClinVar PMID:12496757
- COL6A1 (collagen type VI alpha 1 chain): IAGP from ClinVar PMID:25741868
- CACNA1C (calcium voltage-gated channel subunit alpha1 C): IAGP from ClinVar PMID:25741868
- MVK (mevalonate kinase): IAGP from ClinVar PMID:10369261
- TGFB2 (transforming growth factor beta 2): IAGP from ClinVar PMID:25046559
- GPBAR1 (G protein-coupled bile acid receptor 1): EXP from CTD PMID:23041323
- FGD1 (FYVE, RhoGEF and PH domain containing 1): IAGP from ClinVar PMID:19261807
- PIEZO2 (piezo type mechanosensitive ion channel component 2): IAGP from ClinVar PMID:25741868
- KIT (KIT proto-oncogene, receptor tyrosine kinase): ISO PMID:33792838
- RAB11A (RAB11A, member RAS oncogene family): IAGP from ClinVar PMID:25741868
- ADGRG1 (adhesion G protein-coupled receptor G1): IAGP from ClinVar PMID:15044805
- CAMK2B (calcium/calmodulin dependent protein kinase II beta): IAGP from ClinVar; IAGP from ClinVar PMID:25741868
- DYNC1H1 (dynein cytoplasmic 1 heavy chain 1): IAGP from ClinVar PMID:18466635
- TRIP12 (thyroid hormone receptor interactor 12): IAGP from ClinVar PMID:25741868
- GCG (glucagon): EXP from CTD PMID:12107204
- KCNH1 (potassium voltage-gated channel subfamily H member 1): IAGP from ClinVar PMID:25741868
- SLC12A2 (solute carrier family 12 member 2): IAGP from ClinVar PMID:25741868
- TYR (tyrosinase): IAGP from ClinVar PMID:1429711; IAGP from ClinVar PMID:16907708
- ASXL3 (ASXL transcriptional regulator 3): IAGP from ClinVar; IAGP from ClinVar PMID:23383720
- GK (glycerol kinase): IAGP from ClinVar PMID:25741868
- MTFMT (mitochondrial methionyl-tRNA formyltransferase): IAGP from ClinVar PMID:21907147
- CDK13 (cyclin dependent kinase 13): IAGP from ClinVar PMID:25741868
- ATP1A3 (ATPase Na+/K+ transporting subunit alpha 3): IAGP from ClinVar; IAGP from ClinVar PMID:25624492
- RELN (reelin): IAGP from ClinVar PMID:28492532
- KANSL1 (KAT8 regulatory NSL complex subunit 1): IAGP from ClinVar PMID:24056718
- RYR3 (ryanodine receptor 3): IAGP from ClinVar PMID:10664581
- RLIM (ring finger protein, LIM domain interacting): IAGP from ClinVar PMID:25741868
- TUSC3 (tumor suppressor candidate 3): IAGP from ClinVar PMID:28492532
- GABRG2 (gamma-aminobutyric acid type A receptor subunit gamma2): IAGP from ClinVar PMID:25741868
- KNL1 (kinetochore scaffold 1): IAGP from ClinVar PMID:18414213
- BICD2 (BICD cargo adaptor 2): IAGP from ClinVar PMID:25741868
- CP (ceruloplasmin): IAGP from ClinVar PMID:16629161
- MEGF10 (multiple EGF like domains 10): IAGP from ClinVar PMID:25741868
- CHD7 (chromodomain helicase DNA binding protein 7): IAGP from ClinVar; IAGP from ClinVar PMID:9326634
- KCNT1 (potassium sodium-activated channel subfamily T member 1): IAGP from ClinVar PMID:25741868
- POMC (proopiomelanocortin): EXP from CTD PMID:3421781
- VPS13B (vacuolar protein sorting 13 homolog B): IAGP from ClinVar; IAGP from ClinVar PMID:25741868
- CACNA1E (calcium voltage-gated channel subunit alpha1 E): IAGP from ClinVar PMID:17660294; IAGP from ClinVar PMID:25741868
- MITF (melanocyte inducing transcription factor): IAGP from ClinVar PMID:10578055
- CRELD1 (CRELD disulfide isomerase 1): IAGP from ClinVar PMID:25741868
- CALM1 (calmodulin 1): IAGP from ClinVar PMID:25741868
- PURA (purine rich element binding protein A): IAGP from ClinVar PMID:25741868
- CHRNB2 (cholinergic receptor nicotinic beta 2 subunit): IAGP from ClinVar PMID:28492532
- DOK7 (docking protein 7): IAGP from ClinVar PMID:16794080; IAGP from ClinVar PMID:16917026
- FGFR3 (fibroblast growth factor receptor 3): IAGP from ClinVar PMID:10607835
- WAC (WW domain containing adaptor with coiled-coil): IAGP from ClinVar PMID:25741868
- GFER (growth factor, augmenter of liver regeneration): IAGP from ClinVar PMID:25741868
- RAC3 (Rac family small GTPase 3): IAGP from ClinVar PMID:25741868
- SLC35A2 (solute carrier family 35 member A2): IAGP from ClinVar PMID:25741868
- COL5A2 (collagen type V alpha 2 chain): IAGP from ClinVar PMID:25741868
- KITLG (KIT ligand): ISO PMID:33792838
- ZMIZ1 (zinc finger MIZ-type containing 1): IAGP from ClinVar PMID:25741868
- OSGEP (O-sialoglycoprotein endopeptidase): IAGP from ClinVar PMID:25741868
- OPHN1 (oligophrenin 1): IAGP from ClinVar PMID:25741868
- TET3 (tet methylcytosine dioxygenase 3): IAGP from ClinVar PMID:25741868
- DYRK1A (dual specificity tyrosine phosphorylation regulated kinase 1A): IAGP from ClinVar; IAGP from ClinVar PMID:25741868
- DNAH1 (dynein axonemal heavy chain 1): IAGP from ClinVar PMID:25741868
- KCNA1 (potassium voltage-gated channel subfamily A member 1): IAGP from ClinVar PMID:23349320
- MIPEP (mitochondrial intermediate peptidase): IAGP from ClinVar PMID:25741868
- MTOR (mechanistic target of rapamycin kinase): IAGP from ClinVar PMID:25741868
- WDR45 (WD repeat domain 45): IAGP from ClinVar; IAGP from ClinVar PMID:23176820
- COL4A1 (collagen type IV alpha 1 chain): IAGP from ClinVar PMID:17078022
- PHIP (PHIP subunit of CUL4-Ring ligase complex): IAGP from ClinVar; IAGP from ClinVar PMID:25741868
- POLR3A (RNA polymerase III subunit A): IAGP from ClinVar PMID:25741868
- BPTF (bromodomain PHD finger transcription factor): IAGP from ClinVar; IAGP from ClinVar PMID:28942966
- ADNP (activity dependent neuroprotector homeobox): IAGP from ClinVar; IAGP from ClinVar PMID:25741868
- SALL1 (spalt like transcription factor 1): IAGP from ClinVar PMID:28492532
- MYT1L (myelin transcription factor 1 like): IAGP from ClinVar PMID:25741868
- GNB1 (G protein subunit beta 1): IAGP from ClinVar PMID:25741868
- HDAC2 (histone deacetylase 2): IAGP from ClinVar PMID:11302704
- SETBP1 (SET binding protein 1): IAGP from ClinVar PMID:20436468
- RAD51 (RAD51 recombinase): IAGP from ClinVar PMID:25741868
- NGLY1 (N-glycanase 1): IAGP from ClinVar PMID:25741868
- GDNF (glial cell derived neurotrophic factor): treatment, ISO PMID:35218624
- DEAF1 (DEAF1 transcription factor): IAGP from ClinVar PMID:25741868; IAGP from ClinVar PMID:28492532
- LRP5 (LDL receptor related protein 5): IAGP from ClinVar PMID:25741868
- TP63 (tumor protein p63): IAGP from ClinVar PMID:10535733
- PON1 (paraoxonase 1): EXP from CTD PMID:19022366
- WWC3 (WWC family member 3): IAGP from ClinVar PMID:25741868
- VCP (valosin containing protein): IAGP from ClinVar PMID:28492532
- SACS (sacsin molecular chaperone): IAGP from ClinVar PMID:25741868
- HCFC1 (host cell factor C1): IAGP from ClinVar PMID:28492532
- CHAMP1 (chromosome alignment maintaining phosphoprotein 1): IAGP from ClinVar; IAGP from ClinVar PMID:25741869
- NIPBL (NIPBL cohesin loading factor): IAGP from ClinVar PMID:15318302
- NSD2 (nuclear receptor binding SET domain protein 2): IAGP from ClinVar PMID:25741868
- KDM1A (lysine demethylase 1A): IAGP from ClinVar PMID:25741868
- BMP4 (bone morphogenetic protein 4): IAGP from ClinVar PMID:19249007
- ALG1 (ALG1 chitobiosyldiphosphodolichol beta-mannosyltransferase): IAGP from ClinVar PMID:25741868
- TRMU (tRNA mitochondrial 2-thiouridylase): IAGP from ClinVar PMID:19732863

Genes annotated directly: IAGP from ClinVar (33):
- UNC80 (unc-80 subunit of NALCN channel complex)
- PHF8 (PHD finger protein 8)
- DSCAM (DS cell adhesion molecule)
- EIF2S3 (eukaryotic translation initiation factor 2 subunit gamma)
- SHANK3 (SH3 and multiple ankyrin repeat domains 3)
- TAF1 (TATA-box binding protein associated factor 1)
- BDP1 (BDP1 general transcription factor IIIB subunit)
- SLC9A1 (solute carrier family 9 member A1)
- ACTG1 (actin gamma 1)
- EIF5A (eukaryotic translation initiation factor 5A)
- TGDS (TDP-glucose 4,6-dehydratase)
- KMT5B (lysine methyltransferase 5B)
- UBE2A (ubiquitin conjugating enzyme E2 A)
- CTCF (CCCTC-binding factor)
- KIF5B (kinesin family member 5B)
- EBF3 (EBF transcription factor 3)
- PLS1 (plastin 1)
- SOX5 (SRY-box transcription factor 5)
- SOS1 (SOS Ras/Rac guanine nucleotide exchange factor 1)
- GDI1 (GDP dissociation inhibitor 1)
- PRPS1 (phosphoribosyl pyrophosphate synthetase 1)
- PTCHD1 (patched domain containing 1)
- SHANK1 (SH3 and multiple ankyrin repeat domains 1)
- PPP2R5D (protein phosphatase 2 regulatory subunit B'delta)
- LAS1L (LAS1 like ribosome biogenesis factor)
- TCF4 (transcription factor 4)
- TCF20 (transcription factor 20)
- BRWD3 (bromodomain and WD repeat domain containing 3)
- RERE (arginine-glutamic acid dipeptide repeats)
- KMT2A (lysine methyltransferase 2A)
- FLNA (filamin A)
- PAX9 (paired box 9)
- STAG2 (STAG2 cohesin complex component)

Further genes annotated to more specific terms (2):
- CASK (calcium/calmodulin dependent serine protein kinase)
- MED12 (mediator complex subunit 12)

Identifier: DOID:9001581
Synonyms: Colonic Inertia; Dyschezia
Parent terms: is a Digestive Signs and Symptoms; is a bowel dysfunction
Child terms with annotated genes: FG syndrome (3)
